Organism: Homo sapiens
Source: Enrichr library BioPlex 2017
Set type: proteins that physically interact with the named protein or belong to its complex
Resource: http://bioplex.hms.harvard.edu/

Genes (16):
ALDH2 CA8 CCDC82 DDX19B DDX31 EDIL3 GDPD1 GLRA2 MAPK6 MATN3 SH2D4A SLC38A6 SNX27 STPG2 SYT17 UTP3

Gene set: TF
